translational attenuation
Gallus gallus, Gene Ontology annotations

Translational attenuation is a regulatory mechanism analogous to ribosome-mediated transcriptional attenuation. The system requires the presence of a short ORF, called a leader peptide, encoded in the mRNA upstream of the ribosome-binding site and start codon of the gene whose translation is to be regulated. Certain conditions, such as presence of the antibiotic tetracycline in bacteria or amino acid starvation, may cause slowing or stalling of the ribosome translating the leader peptide. The stalled ribosome masks a region of the mRNA and affects which of two alternative mRNA folded structures will form, therefore controlling whether or not a ribosome will bind and initiate translation of the downstream gene. Translational attenuation is analogous to ribosome-mediated transcriptional attenuation, in which mRNA remodeling caused by ribosome stalling regulates transcriptional termination rather than translational initiation.

Identifier: GO:0009386
Parent terms: is a regulation of translation
Aspect: biological process
Evidence codes: IEA electronic annotation

Genes annotated directly (1):
- TRAP1 (TNF receptor associated protein 1): involved in, IEA
